Organism: Homo sapiens
Source: Enrichr library DisGeNET
Set type: genes associated with a disease
Resource: https://www.disgenet.org

Genes (87):
APC, GSTK1, TBXAS1, HAMP, FTL, CCL4L1, EIF3A, CYBRD1, CCL4L2, BDH2, SLC11A1, CHIT1, ABCB7, FTH1, GDF15, MIR7-3HG, ALAS2, DMRT1, FXN, APOE, MAGEE1, HLA-C, SHBG, CDAN1, ICAM1,
UROD, TMPRSS6, HEPH, SPRR2A, MPO, CCL18, CHMP2B, BCS1L, SLC25A37, NEO1, TBPL1, ACP5, RPE, PGF, CUL9, ROS1, TFRC, PPARA, FTMT, HLA-A, GSTM1, HHIPL2, CP, GLRX5, GNPAT,
CCL4, HIF1A, IREB2, APP, SMAD7, HJV, HBB, SLCO6A1, HFE, SUCNR1, VEGFA, RN7SL263P, CCL2, TERF2, ISCU, NPPB, SF3B1, SLC11A2, CRP, BMP6, LRPAP1, SOD2, HP, TNF, HMOX1,
TRPV1, SMAD6, ACO1, EPO, SNCA, EPAS1, B2M, TF, CD59, TFR2, MIR122, SLC40A1

Set: Iron Overload
